microRNA set: spindle (GO:0005819)
Species: Rattus norvegicus
Database: miEAA, GO Annotations indirect mature

microRNAs (6):
- rno-let-7a-5p
- rno-miR-106b-5p
- rno-miR-130b-3p
- rno-miR-18a-5p
- rno-miR-290
- rno-miR-93-5p
